GO Biological Process Annotations 2025
Organism: Homo sapiens
Source: Harmonizome
curated annotations of genes with biological processes

## water-soluble vitamin biosynthetic process
The chemical reactions and pathways resulting in the formation of any of a diverse group of vitamins that are soluble in water. (Gene Ontology, GO_0042364)
Genes: RFK

## negative regulation of lipid droplet fusion
Genes: CLSTN3

## regulation of protein refolding
Any process that regulates the rate, frequency, or extent of protein refolding. Protein refolding is the process carried out by a cell that restores the biological activity of an unfolded or misfolded protein, using helper proteins such as chaperones. (Gene Ontology, GO_0061083)
Genes: BAG5, SNRNP70

## ornithine metabolic process
The chemical reactions and pathways involving ornithine, an amino acid only rarely found in proteins, but which is important in living organisms as an intermediate in the reactions of the urea cycle and in arginine biosynthesis. (Gene Ontology, GO_0006591)
Genes: ALDH18A1, ARG2, ASL, OTC, SLC25A2, TINAGL1

## D-xylose catabolic process
The chemical reactions and pathways resulting in the breakdown of D-xylose, a naturally occurring plant polysaccharide. (Gene Ontology, GO_0042843)
Genes: DHDH

## positive regulation of superoxide dismutase activity
Any process that activates or increases the frequency, rate or extent of superoxide dismutase activity. (Gene Ontology, GO_1901671)
Genes: SIRT3

## vitamin B6 catabolic process
Genes: PDXP

## response to Thyroid stimulating hormone
Genes: SLC5A5

## isopentenyl diphosphate metabolic process
The chemical reactions and pathways involving isopentenyl diphosphate, an isomer of dimethylallyl diphosphate and the key precursor of all isoprenoids. (Gene Ontology, GO_0046490)
Genes: IDI1, IDI2

## regulation of ARF protein signal transduction
Genes: ARFGAP1, GIT1, GIT2, MAP4K4, MAPRE2

## cardiac vascular smooth muscle cell differentiation
The process in which a relatively unspecialized cell acquires specialized features of a cardiac vascular smooth muscle cell. A cardiac vascular smooth muscle cell covers the heart vasculature and lacks transverse striations in its constituent fibers. (Gene Ontology, GO_0060947)
Genes: GATA6, MESP1, MYOCD, NOTCH1, VEGFA

## neural crest cell fate commitment
The process in which a cell becomes committed to become a neural crest cell. (Gene Ontology, GO_0014034)
Genes: GSC, SOX9, WNT8A

## negative regulation of collagen metabolic process
Any process that decreases the frequency, rate or extent of the chemical reactions and pathways resulting in the metabolism of collagen, any of a group of fibrous proteins of very high tensile strength that form the main component of connective tissue in animals. (Gene Ontology, GO_0010713)
Genes: CIITA, CST3, EMILIN1, IL6, IL6R

## maternal behavior
Female behaviors associated with the care and rearing of offspring. (Gene Ontology, GO_0042711)
Genes: PTEN

## negative regulation of hepatocyte proliferation
Any process that stops, prevents or reduces the frequency, rate or extent of hepatocyte proliferation. (Gene Ontology, GO_2000346)
Genes: CEACAM1, FBXW7

## mast cell differentiation
The process in which a relatively unspecialized myeloid precursor cell acquires the specialized features of a mast cell. A mast cell is a cell that is found in almost all tissues containing numerous basophilic granules and capable of releasing large amounts of histamine and heparin upon activation. (Gene Ontology, GO_0060374)
Genes: CLSTN1, KIT

## nitroglycerin metabolic process
Genes: ALDH2

## positive regulation of fibronectin-dependent thymocyte migration
Any process that activates or increases the frequency, rate or extent of fibronectin-dependent thymocyte migration. (Gene Ontology, GO_2000415)
Genes: ADAM8

## sensory perception of salty taste
Genes: SCNN1A, SCNN1B, SCNN1D, SCNN1G

## embryonic ectodermal digestive tract morphogenesis
The process, occurring during the embryonic phase, by which the anatomical structures of the ectodermal digestive tract are generated and organized. (Gene Ontology, GO_0048613)
Genes: FOXF1

## cellular response to interleukin-3
Any process that results in a change in state or activity of a cell (in terms of movement, secretion, enzyme production, gene expression, etc.) as a result of an interleukin-3 stimulus. (Gene Ontology, GO_0036016)
Genes: GSK3A, GSK3B, MT2A, SH2B3

## positive regulation of glomerulus development
Any process that increases the rate, frequency or extent of glomerulus development, the progression of the glomerulus over time from its initial formation until its mature state. The glomerulus is a capillary tuft surrounded by Bowman's capsule in nephrons of the vertebrate kidney. (Gene Ontology, GO_0090193)
Genes: NOG, PAX2, PPP3CA, RET

## alditol phosphate metabolic process
The chemical reactions and pathways involving alditol phosphates, any phosphorylated polyhydric alcohol derived from the acyclic form of a monosaccharide by reduction of its aldehyde or keto group to an alcoholic group. (Gene Ontology, GO_0052646)
Genes: ABHD6, ACP6, GPAT2, GPD1, GPD2

## growth plate cartilage chondrocyte development
The progression of a growth plate cartilage chondrocyte over time from after its fate commitment to the mature cell. (Gene Ontology, GO_0003431)
Genes: SOX9, TSKU

## phenol-containing compound catabolic process
The chemical reactions and pathways resulting in the breakdown of a phenol, any compound containing one or more hydroxyl groups directly attached to an aromatic carbon ring. (Gene Ontology, GO_0019336)
Genes: FAH

## negative regulation of endothelial cell differentiation
Any process that stops, prevents, or reduces the frequency, rate or extent of endothelial cell differentiation. (Gene Ontology, GO_0045602)
Genes: DSG2, FOXJ2, NOTCH4, ZEB1

## interleukin-4-mediated signaling pathway
A series of molecular signals initiated by the binding of interleukin-4 to a receptor on the surface of a cell, and ending with regulation of a downstream cellular process, e.g. transcription. (Gene Ontology, GO_0035771)
Genes: IL4, IL4R, JAK1, JAK3, STAT5A, STAT6

## protein histidyl modification to diphthamide
Genes: DPH1, DPH2, DPH3, DPH5, DPH6, DPH7

## positive regulation of metanephric glomerulus development
Any process that increases the rate, frequency or extent of metanephric glomerulus development, the progression of the metanephric glomerulus over time from its initial formation until its mature state. The metanephric glomerulus is a capillary tuft surrounded by Bowman's capsule in nephrons of the vertebrate kidney, or metanephros. (Gene Ontology, GO_0072300)
Genes: PAX2, RET

## carotenoid catabolic process
Genes: BCO2

